Marseillevirus marseillevirus: curated Gene Ontology annotations
Source: UniProt-GOA
Evidence codes: IPI physical interaction

protein binding (molecular function, GO:0005515)
- MAR_ORF413 (Core Histone H2A/H2B/H3 domain-containing protein): enables, IPI with UniProtKB:D2XB49 PMID:33927388
- MAR_ORF414 (Core Histone H2A/H2B/H3 domain-containing protein): enables, IPI with UniProtKB:D2XB48 PMID:33927388
